# cfa-miR-8901

Organism: Canis lupus familiaris
Source: miRDB v6.0
Method: targets predicted by MirTarget, scored from 50 to 100; a score above 80 is most likely real

Predicted targets, score 80 to 90 (18):
IRGQ, KLRG1, NEK7, CDH19, NUAK1, LMLN, FGF1, RAPGEFL1, DDX19A, RTKN2, ZNF397, LOC102156679, MIOS, DHRS3, CCDC178, CMC1, FAM194C, GPR137B

Predicted targets, score 90 to 100 (17):
- ALDH1A2 (aldehyde dehydrogenase 1 family member A2)
- ASB11 (ankyrin repeat and SOCS box containing 11)
- DPT (dermatopontin)
- HMGCL (3-hydroxy-3-methylglutaryl-CoA lyase)
- ILDR2 (immunoglobulin like domain containing receptor 2)
- LRRTM4 (leucine rich repeat transmembrane neuronal 4)
- MTHFSD (methenyltetrahydrofolate synthetase domain containing)
- NAGPA (N-acetylglucosamine-1-phosphodiester alpha-N-acetylglucosaminidase)
- PKNOX2 (PBX/knotted 1 homeobox 2)
- PRKAG1 (protein kinase AMP-activated non-catalytic subunit gamma 1)
- RREB1 (ras responsive element binding protein 1)
- TFCP2L6 (transcription factor CP2 like 6)
- TMEM45A (transmembrane protein 45A)
- TRIM44 (tripartite motif containing 44)
- TRMT1L (tRNA methyltransferase 1 like)
- ZNF354A (zinc finger protein 354A)
- ZNF641 (zinc finger protein 641)

Transcript models since retired from RefSeq, score 80 or more (70):
- XM_005631702
- XM_005628594
- XM_005624567
- XM_843180
- XM_534327
- XM_014115223
- XM_014115219
- XM_014118253
- XM_005640013
- XM_014108394
- XM_005634715
- XM_014115218
- XM_014111947
- XM_005619598
- XM_541097
- XM_858595
- XM_014119097
- XM_005623202
- XM_005634492
- XM_014120981
- XM_005628593
- XM_014115220
- XM_005639402
- XM_014116839
- XM_005634489
- XM_014119098
- XM_005639400
- XM_014115217
- XM_005625380
- XM_014115222
- XM_005631239
- XM_014113715
- XM_005628591
- XM_536535
- XM_005622919
- XM_014108393
- XM_014108635
- XM_005640018
- XM_005622918
- XM_005615398
- XM_014111561
- XM_005634490
- XM_014108551
- XM_005624930
- XM_014110586
- XM_005634493
- XM_005634717
- XM_849133
- XM_003434122
- XM_005625375
- XM_014113716
- XM_014108105
- XM_005622922
- XM_014106730
- XM_014113316
- XM_005624931
- XM_014113315
- XM_014113717
- XM_005641160
- XM_014113714
- XM_014113317
- XM_014110585
- XM_005622443
- XM_014106702
- XM_014121306
- XM_014109060
- XM_548882
- XM_014115221
- XM_005622920
- XM_546818
